microRNA set: CAGCCCU
Species: Mus musculus
Database: miEAA, miRBase Seed family mature

microRNAs (1):
mmu-miR-6991-3p
